# normal Smp focus formation

Organism: Schizosaccharomyces pombe
Source: PomBase single-locus phenotype annotations

A cellular process phenotype in which Smp focus formation is normal (i.e. indistinguishable from wild type).

Genes whose perturbation gives this phenotype (1):
- lncRNA584 (ncRNA): lncRNA584delta (deletion, microscopy) PMID:31811152

Identifier: FYPO:0007356
Synonyms: normal Smp dot formation; normal Smp focus assembly
Parent terms: is a normal protein-containing complex assembly
